Transcription factor: CPEB1 (cytoplasmic polyadenylation element binding protein 1)
Species: Homo sapiens
Database: ChEA3 tissue library, cervix
Content: genes co-expressed with the factor in samples of this tissue

Co-expressed genes (300):
ZNF385D, SERAC1, GLDN, RPS2P45, CACNA1E, RPSAP6, CTD-2062F14.2, AC091493.1, RPS3AP46, GRIA4, LRRC4C, RP11-788M5.3, MYO3B, CDKL1, RP5-928E24.4, HABP2, MYADML, RP11-638L3.4, CT45A9, TRIM67, DNAJB5P1, CT45A8, ZNF683, RNF5P1, BCLAF1P2,
OR2A2, IRX2, KRT18P36, ATP5MC2P4, FOXJ1, HMGN1P16, PDILT, RP1-203P18.1, ADAMTS18, HMGB3P24, ENPP1, CBX3P9, CELF5, GAPDHP68, DCLRE1C, TBR1, RP11-1021N1.1, KLK7, OPRK1, ADRB1, RP11-820K3.2, LLNLF-187D8.1, IPO8P1, CD3G, RP11-350G24.2,
HTATSF1P1, ZNF66, SLC25A48, AC083899.1, UBTFL11, GCM1, GPM6B, AC008686.1, RP11-475E11.9, SIX3, ASPRV1, SLC26A4, PPIL6, SPATA4, ZNF284, USF1, GLRA1, RP11-325O24.5, NIFKP4, EMCN, MTX1LP, GNPTAB, PAK5, FBXL17, ZNF792,
F8A2, SHANK1, RP11-266L9.1, PPARA, NOVA1, GNRHR2P1, LMO3, ZNF286B, IL1RAPL1, CTD-2521M24.13, ICA1L, AC005086.2, KLHDC1, RPL7AP66, KCNMB4, GNG3, SHROOM1, ZNF333, AMER3, ELAVL3, KLK2, CALHM1, ARHGAP44, GDF5, ABC7-42418200C9.1,
ADAM5, TPI1P1, RND2, MIGA1, MS4A10, DOK2, PAX5, PDE11A, SYCE1L, ANKRD13D, USP27X, ITGAD, HMGN1P14, GPR35, TCEANC, MIR9-1HG, LRRC19, ABC13-48559800H2.1, PSG2, PPIAL4G, DPP6, LRRC37A, POU2F3, FAM76A, SYCP3,
BTBD7P1, HNF1B, AC000367.1, CACNA1D, CTD-3105H18.18, FKBP9P1, NKX3-1, NUDT4B, NUDT4P2, FOXB1, RP4-569D19.5, FAM234B, NOVA2, AC074141.3, ITPRIPL1, MEMO1, RP11-154D6.2, AFMID, FAM110D, FAM124A, SRGAP2B, ZNF483, MED15P9, RP11-362F19.2, RAB12,
CACNA1A, ZBTB20, RP11-29H23.5, KLHL30, CTD-2165H16.3, AC002310.17, RP11-349N19.2, LYPD4, RHD, STK31, CTC1, KCNT1, ANKS4B, RND1, RIPPLY3, RP1-34L19.1, CCL26, BAG4, ZSCAN4, NEUROD1, NTNG2, SLC22A2, PIGX, RP11-288C17.1, MSX1,
BROX, MS4A4E, RP11-717K11.2, GPLD1, SFI1, RP11-345J4.3, RP11-483G21.3, KB-1980E6.2, EMX2, GBP1P1, AC004386.4, RP5-994D16.11, ZNF570, SCUBE1, SLC35G5, ZNF514, MOGAT3, FOXP2, ATP8A2, AC013470.6, CCNDBP1, U2AF1L4, CNDP1, ZSWIM1, CEBPZOS,
DPF3, CT55, ADCY9, TSPOAP1, ZNF578, FAM27E3, PMF1-BGLAP, METTL16, KBTBD7, ASGR1, PCDHGB6, FAM149A, MIXL1, POPDC2, PRR15L, MAST3, PCNX2, CDH7, ZC2HC1C, RP11-451G4.2, RIMKLBP1, ANK3, CELF4, RBM43, FGF8,
RP11-628J14.1, CNR2, SARDH, PPM1N, DAPL1, RP11-24B13.2, FILIP1, TRIM72, C9orf78, RNF122, DAW1, MUC17, SLC60A2P1, CFAP157, ALG14, SHOX, TLK1, PRCP, DNAH2, KLHL33, EFR3B, SLC41A2, SCRG1, KLHL34, SH3GL3,
SPMIP5, TLCD2, CDH4, ARIH1, SLC36A3, CNGB1, MDGA2, SLC4A1, LIN52, ZNF688, AC006509.7, SUZ12P1, BTN3A2, FAM184B, SLITRK1, TRPM8, RP11-484L7.1, GPATCH2, SLC15A1, ROR1, VAMP2, SAMD12, GDPGP1, SLITRK4, CD180,
ERBB3, MOV10L1, WBP2NL, TNNC1, ZNF75A, NEK5, ODAD3, CCNC, GFAP, TIPE1, SULT1A1, ZNF610, RSPH10B2, MMACHC, SLC25A42, ZNF320, CNKSR2, NOX4, SUMO4, STAG2, ELOVL6, TTLL5, COMP, CH507-9B2.1, IBA57
